Organism: Danio rerio
Source: FishEnrichr library Phenotype GeneRIF Predicted zscore
Set type: genes predicted for the term from their co-expression with genes already linked to it

Genes (104):
ahctf1 ajuba apela arf1 arf5 aspm aurka aurkb axin1 bmb bmp15 bms1 brca2 ca15b caprin2 cdc25b cdc6 cdh1 cdk2 cdt1 cebpa cnot8 cnp ctcf ctnna1
cyp11a1.1 ddx27 ddx39ab dkc1 dnmt1 dtl dvl2 elavl1a epcam esco2 ezh2 flii fzd7b gdf3 gna13b gspt1l hcfc1a hdac1 heatr1 hells hmmr irag2 itpr3 jmjd6 kif11
lnx2b mapk14a metap2b mid1ip1l mkks mtrex myh9a mylipa nanog ncapd2 ncaph ninl nucleolin nus1 pak4 pitpnaa plk1 pnn pou5f3 prim1 prmt6 pwp2h rac1a racgap1 rarab
rbpja ror2 rrm2 sae1 sall4 sass6 selenoh slc25a25a slc43a1a smad5 smarca4a smyd5 snai1a snu13b sox11b sox19b ssrp1a tbp tdgf1 tmprss4a tnpo2a top2a ttk uhrf1 unga
utp4 vrtn wdr43 wnt8a

Gene list: protein methylation
